Organism: Homo sapiens
Source: Harmonizome dataset Phosphosite Textmining Biological Term Annotations
Set type: biological term
Association: protein-biological term associations by occurrence of biological term in abstracts of publications describing phosphosite on protein
Measurement: association by text-mining

Genes (84):
- ABL1 (ABL proto-oncogene 1, non-receptor tyrosine kinase)
- ADD1 (adducin 1)
- ADD3 (adducin 3)
- AICDA (activation induced cytidine deaminase)
- AKT1 (AKT serine/threonine kinase 1)
- APOBEC3G (apolipoprotein B mRNA editing enzyme catalytic subunit 3G)
- APOE (apolipoprotein E)
- APP (amyloid beta precursor protein)
- ATF1 (activating transcription factor 1)
- ATF4 (activating transcription factor 4)
- ATM (ATM serine/threonine kinase)
- BAD (BCL2 associated agonist of cell death)
- BCL2 (BCL2 apoptosis regulator)
- BRCA1 (BRCA1 DNA repair associated)
- BRCA2 (BRCA2 DNA repair associated)
- CCNE1 (cyclin E1)
- CDC25A (cell division cycle 25A)
- CETN2 (centrin 2)
- CHEK1 (checkpoint kinase 1)
- CHEK2 (checkpoint kinase 2)
- CREB1 (cAMP responsive element binding protein 1)
- DPYSL2 (dihydropyrimidinase like 2)
- EGFR (epidermal growth factor receptor)
- ELK1 (ETS transcription factor ELK1)
- ERBB2 (erb-b2 receptor tyrosine kinase 2)
- ERCC3 (ERCC excision repair 3, TFIIH core complex helicase subunit)
- ESR1 (estrogen receptor 1)
- EZR (ezrin)
- FLT1 (fms related receptor tyrosine kinase 1)
- FSCN1 (fascin actin-bundling protein 1)
- FYN (FYN proto-oncogene, Src family tyrosine kinase)
- GJA1 (gap junction protein alpha 1)
- GSK3A (glycogen synthase kinase 3 alpha)
- GSK3B (glycogen synthase kinase 3 beta)
- H2AX (H2A.X variant histone)
- H3C1 (H3 clustered histone 1)
- HERC2 (HECT and RLD domain containing E3 ubiquitin protein ligase 2)
- IRS1 (insulin receptor substrate 1)
- JUN (Jun proto-oncogene, AP-1 transcription factor subunit)
- KAT5 (lysine acetyltransferase 5)
- KDR (kinase insert domain receptor)
- KRT18 (keratin 18)
- KRT8 (keratin 8)
- MAPK1 (mitogen-activated protein kinase 1)
- MAPK14 (mitogen-activated protein kinase 14)
- MAPK3 (mitogen-activated protein kinase 3)
- MAPK8 (mitogen-activated protein kinase 8)
- MAPKAPK2 (MAPK activated protein kinase 2)
- MAPT (microtubule associated protein tau)
- MCM2 (minichromosome maintenance complex component 2)
- MDM4 (MDM4 regulator of p53)
- MET (MET proto-oncogene, receptor tyrosine kinase)
- MTOR (mechanistic target of rapamycin kinase)
- MYC (MYC proto-oncogene, bHLH transcription factor)
- NBN (nibrin)
- NFKB1 (nuclear factor kappa B subunit 1)
- NFKBIA (NFKB inhibitor alpha)
- NOS3 (nitric oxide synthase 3)
- PAK1 (p21 (RAC1) activated kinase 1)
- PCBP1 (poly(rC) binding protein 1)
- PDPK1 (3-phosphoinositide dependent protein kinase 1)
- POLH (DNA polymerase eta)
- POLR2A (RNA polymerase II subunit A)
- PRKDC (protein kinase, DNA-activated, catalytic subunit)
- PTPN11 (protein tyrosine phosphatase non-receptor type 11)
- RAD17 (RAD17 checkpoint clamp loader component)
- RAD51 (RAD51 recombinase)
- RELA (RELA proto-oncogene, NF-kB subunit)
- RET (ret proto-oncogene)
- RPA2 (replication protein A2)
- RPS6 (ribosomal protein S6)
- RPS6KA1 (ribosomal protein S6 kinase A1)
- RPS6KB1 (ribosomal protein S6 kinase B1)
- SMAD3 (SMAD family member 3)
- SMARCC2 (SWI/SNF related BAF chromatin remodeling complex subunit C2)
- SMC1A (structural maintenance of chromosomes 1A)
- SNCA (synuclein alpha)
- SRC (SRC proto-oncogene, non-receptor tyrosine kinase)
- STAT1 (signal transducer and activator of transcription 1)
- STAT3 (signal transducer and activator of transcription 3)
- TP53 (tumor protein p53)
- TRIM28 (tripartite motif containing 28)
- TSC2 (TSC complex subunit 2)
- VASP (vasodilator stimulated phosphoprotein)

Gene set: lesions
